GO term: protein localization to Golgi membrane
Species: Xenopus laevis
Database: Gene Ontology annotations
Description: A process in which a protein is transported to, or maintained in, a location within a Golgi membrane.
Identifier: GO:1903292
Synonyms: protein localisation in Golgi membrane; protein localisation to Golgi membrane; protein localization in Golgi membrane
Parent terms: is a protein localization to Golgi apparatus; is a protein localization to membrane
Aspect: biological process
Evidence codes: IEA electronic annotation

Genes annotated directly: acts upstream of or within, IEA (5):
arl5c.S, arl5b.L, arl5b.S, arl5a.S, arl5c.L
